NMDA glutamate receptor clustering
Homo sapiens, Gene Ontology annotations

The receptor clustering process in which N-methyl-D-aspartate (NMDA) receptors are localized to distinct domains in the cell membrane.

Identifier: GO:0097114
Synonyms: N-methyl-D-aspartate receptor clustering; NMDA receptor clustering
Parent terms: is a neurotransmitter-gated ion channel clustering; part of postsynaptic membrane organization
Aspect: biological process
Evidence codes: IDA direct assay; IEA electronic annotation; IGI genetic interaction; ISS sequence or structural similarity

Genes annotated directly (5):
- APOE (apolipoprotein E): acts upstream of or within positive effect, IDA (part of positive regulation of dendritic spine development) PMID:24328732
- NLGN1 (neuroligin 1): involved in, IGI with UniProtKB:Q99K10 (occurs in hippocampal pyramidal neuron) PMID:23143522; ISS
- NRXN1 (neurexin 1): involved in, ISS
- RELN (reelin): involved in, ISS (occurs in hippocampal neuron); IEA
- SHANK3 (SH3 and multiple ankyrin repeat domains 3): involved in, ISS
